Organism: Danio rerio
Source: Alliance of Genome Resources disease annotations
Evidence codes: IEA electronic annotation

Associated genes (3):
- pex5 (peroxisomal biogenesis factor 5): implicated via orthology, IEA based on PEX5 (Hsa), Pex5 (Dme)
- pex5la (peroxisomal biogenesis factor 5-like a): implicated via orthology, IEA based on Pex5 (Dme)
- pex5lb (peroxisomal biogenesis factor 5-like b): implicated via orthology, IEA based on Pex5 (Dme)

Disease: peroxisome biogenesis disorder 2A
A Zellweger syndrome that has material basis in homozygous mutation in the PEX5 gene on chromosome 12p13.
Identifier: DOID:0080477
Synonyms: PBD2A; peroxisome biogenesis disorder 2A (Zellweger)
Parent terms: is a peroxisomal biogenesis disorder; is a Zellweger syndrome
